Organism: Homo sapiens
Source: Harmonizome dataset GO Biological Process Annotations 2015
Set type: biological process

Genes (83):
- ABCA1 (ATP binding cassette subfamily A member 1)
- ACR (acrosin)
- ADCY7 (adenylate cyclase 7)
- ADCYAP1 (adenylate cyclase activating polypeptide 1)
- ADCYAP1R1 (ADCYAP receptor type I)
- ADM (adrenomedullin)
- ADORA2A (adenosine A2a receptor)
- ADORA2B (adenosine A2b receptor)
- ADORA3 (adenosine A3 receptor)
- ADRB1 (adrenoceptor beta 1)
- ADRB2 (adrenoceptor beta 2)
- ADRB3 (adrenoceptor beta 3)
- AKAP12 (A-kinase anchoring protein 12)
- AKAP5 (A-kinase anchoring protein 5)
- AVP (arginine vasopressin)
- AVPR2 (arginine vasopressin receptor 2)
- CALCA (calcitonin related polypeptide alpha)
- CALCR (calcitonin receptor)
- CALCRL (calcitonin receptor like receptor)
- CAP1 (cyclase associated actin cytoskeleton regulatory protein 1)
- CAP2 (cyclase associated actin cytoskeleton regulatory protein 2)
- CHRM1 (cholinergic receptor muscarinic 1)
- CHRM2 (cholinergic receptor muscarinic 2)
- CHRM3 (cholinergic receptor muscarinic 3)
- CHRM4 (cholinergic receptor muscarinic 4)
- CHRM5 (cholinergic receptor muscarinic 5)
- CRH (corticotropin releasing hormone)
- CRHR1 (corticotropin releasing hormone receptor 1)
- DRD1 (dopamine receptor D1)
- DRD3 (dopamine receptor D3)
- DRD4 (dopamine receptor D4)
- DRD5 (dopamine receptor D5)
- EDNRA (endothelin receptor type A)
- FSHR (follicle stimulating hormone receptor)
- GCG (glucagon)
- GHRH (growth hormone releasing hormone)
- GHRHR (growth hormone releasing hormone receptor)
- GIPR (gastric inhibitory polypeptide receptor)
- GLP1R (glucagon like peptide 1 receptor)
- GNAL (G protein subunit alpha L)
- GPER1 (G protein-coupled estrogen receptor 1)
- GPR161 (G protein-coupled receptor 161)
- GPR21 (G protein-coupled receptor 21)
- GPR52 (G protein-coupled receptor 52)
- GPR65 (G protein-coupled receptor 65)
- GSK3A (glycogen synthase kinase 3 alpha)
- HRH1 (histamine receptor H1)
- HRH2 (histamine receptor H2)
- HRH3 (histamine receptor H3)
- HRH4 (histamine receptor H4)
- HTR4 (5-hydroxytryptamine receptor 4)
- INSL3 (insulin like 3)
- LHCGR (luteinizing hormone/choriogonadotropin receptor)
- MC1R (melanocortin 1 receptor)
- MC2R (melanocortin 2 receptor)
- MC3R (melanocortin 3 receptor)
- MC4R (melanocortin 4 receptor)
- MC5R (melanocortin 5 receptor)
- MRAP (melanocortin 2 receptor accessory protein)
- MRAP2 (melanocortin 2 receptor accessory protein 2)
- NF1 (neurofibromin 1)
- NTRK1 (neurotrophic receptor tyrosine kinase 1)
- NTRK2 (neurotrophic receptor tyrosine kinase 2)
- P2RY11 (purinergic receptor P2Y11)
- PRKCA (protein kinase C alpha)
- PTGIR (prostaglandin I2 receptor)
- PTH (parathyroid hormone)
- PTHLH (parathyroid hormone like hormone)
- RAF1 (Raf-1 proto-oncogene, serine/threonine kinase)
- RAMP1 (receptor activity modifying protein 1)
- RAMP2 (receptor activity modifying protein 2)
- RLN2 (relaxin 2)
- RXFP2 (relaxin family peptide receptor 2)
- TAAR1 (trace amine associated receptor 1)
- TAAR2 (trace amine associated receptor 2)
- TAAR5 (trace amine associated receptor 5)
- TAAR6 (trace amine associated receptor 6)
- TAAR8 (trace amine associated receptor 8)
- TIMP2 (TIMP metallopeptidase inhibitor 2)
- TSHR (thyroid stimulating hormone receptor)
- UCN (urocortin)
- VIP (vasoactive intestinal peptide)
- VIPR2 (vasoactive intestinal peptide receptor 2)

Gene set: positive regulation of camp biosynthetic process
Any process that activates or increases the frequency, rate or extent of the chemical reactions and pathways resulting in the formation of the nucleotide cAMP (cyclic AMP, adenosine 3',5'-cyclophosphate). (Gene Ontology, GO_0030819)
Link: http://amigo.geneontology.org/amigo/term/GO:0030819
